ZNF30 (zinc finger protein 30)
Homo sapiens, ChEA3 tissue library, upper GI

Content: genes co-expressed with the factor in samples of this tissue

Co-expressed genes (300):
NEXMIF, RP11-505K1.1, AC009313.2, HORMAD2, RP11-267M23.7, KATNBL1P2, DRD4, SLC22A8, UCMA, UBE2FP3, PYY, AC007325.2, HEATR4, CTD-2514C3.1, FAM167B, SLC13A2, PDE6G, CALM1P1, QRICH2, RPL24P7, DNAH8, SDCBPP2, KCNA2, RP11-328J14.2, C3P1,
BRS3, CTD-2562G15.2, PTGES3P1, RP11-482L11.1, ABCF2P1, HLA-G, CH17-39B16.2, FUNDC2P2, HMGN1P36, AC009506.2, MTND5P2, DOCK11P1, AC003682.17, CENPCP1, GS1-124K5.10, HOXB1, CLCP2, DUX4L26, XXBAC-BPG111L9.8, RP11-1166P10.8, DENND10P1, RP1-317E23.6, UBE2D3P2, RPS4XP17, SDR42E1,
RPSAP55, RP11-460I13.6, CTBP2P8, SHC3, USP36, CHRM3, RP11-311D14.1, ANXA2R, GUCY2D, BRME1, EVX2, C22orf23, RP11-254A17.1, ANGPT2, RNF208, UCK2, PPP1R14BP3, TMEM210, RP11-104G3.7, RNF183, XKRX, RPL9P7, RP11-177C12.1, RPL13AP5, TCF7,
CDH16, MYBPC3, HS3ST4, BTF3P4, ACTL11P, GAPDHP68, MSNP1, RP11-561C5.4, RHEBP1, SETP2, RP11-408E1.1, CCER2, BNIP3P33, OTUD4P1, KHDC1, TMPOP2, CTD-3092A11.3, IRF5P1, ZNF285, RP11-432M8.18, RP4-613B23.5, BMP5, SMURF2, PCDHGA8, XCL1,
FTOP1, SLC8A3, ARHGEF35, U91328.2, TNNI3, ASLP1, GAGE12E, CTC-281F24.5, FOXL1, RP11-160H12.3, AP000857.2, RP3-477M7.5, OR7E129P, AP000662.9, NIFKP1, RP11-81A1.3, RPL26P31, RP11-555K12.1, GLTPD2, KLHL26, SH3TC2, RP3-432I18.1, AKR1C4, RP11-7F18.1, RPS2P1,
ADO, RPL7P11, RP11-234B24.6, ZNF547, LCE3E, SETP17, RP11-332O19.2, RP3-425C14.6, KAAG1, CLEC18B, STX16-NPEPL1, HGD, PCDHAC2, GDF7, TRPM2, OR7E121P, DDX18P1, PPY, RP11-2J18.1, OGFOD3, EDARADD, FKBP6, MSI2, PPP1R3G, AC005154.7,
SCAMP5, PPIAP23, DQX1, RP11-829H16.2, RP11-313M3.1, RP4-576H24.2, CYB561D1, BCLAF1P2, RP11-83A24.1, SLFNL1, CLEC12A, P2RY2, AC009237.11, HRNR, ALG5, IRF3, SNRPCP10, CTD-2108O9.4, SNRPCP11, PRRT3, KB-1907C4.2, KNDC1, CLIC3, HS6ST1P1, AC003002.4,
RP11-409K15.1, AC092155.1, SERINC4, ELF1, AF186192.5, ADRB1, RPL7P21, ITGA10, KCNH8, FAM50A, RP1-6P5.2, RP11-872D17.8, PMS2P5, SH2D5, LAMC3, AF131216.1, RP1-140J1.4, ATP6V0A4, TUBB3P1, TTLL11, IGLV7-43, CYP2D6, CH25H, CUL9, H2AZP4,
ZNF735, RP11-763B22.11, RPS12P24, OR2T33, SLC25A15, RPS27P15, OR2T32P, KLC3, NBPF11, MB, RPL5P35, VEZF1P1, RNF139, TMPRSS5, OR7E12P, ESM1, RP11-309L24.6, RPL34P6, RP11-12N13.1, C20orf204, TUBB8P6, KIF26B, PCDHGB4, PRKCH, RP11-115M14.1,
TMEM132D, NETO1, RPL12P4, TMEM141, RP11-603J24.9, EEF1A1P33, SPTBN4, PRMT3, GRK6, RP1-308E4.1, ZDHHC14, KIAA1217, ZDHHC12, PTP4A3, MTND2P29, MUSTN1, RPL23AP75, MEMO1P1, RPL23AP38, TMEM105, UBTFL11, RUVBL2, SNRPB2, RASGRP4, SETP6,
RPP40, RP11-651P23.2, RP11-393N4.2, SLC9A6, YJU2B, FAM217B, ADGRE4P, THPO, RP11-39C10.1, GEMIN7, ZBED11, ZNF35, PPFIA3, KIT, CTD-2248H3.1, GATB, DYNLT2, CCDC134, LCN10, PTMAP3, ZFP2, TSNARE1, MRPS27, ZNF585B, H2BC17,
RP11-267J23.4, EEF1A1P6, RIOK2, PZP, SH2D1A, GRP, TRIB2, KCTD4, SAMD10, CEMIP, LA16C-3G11.7, ALKAL1, IGHV1-2, SSTR3, RSAD1, RPL5P22, PABPN1, EFNA4, SH3BGR, IGHV1-3, PGAP2, SLC25A14, GPC5, SLAMF6, MARK4
